# regulation of mitotic cytokinesis, division site positioning

Organism: Candidozyma auris
Source: Gene Ontology annotations
Aspect: biological process
Evidence codes: IEA electronic annotation

Any process that modulates the frequency, rate or extent of mitotic cytokinesis, division site positioning.

Genes annotated directly (2):
- B9J08_003281: acts upstream of or within, IEA
- B9J08_003611: acts upstream of or within, IEA

Identifier: GO:1902472
Synonyms: regulation of mitotic cytokinesis, site selection
Parent terms: is a regulation of mitotic cytokinetic process; is a regulation of cytokinesis, site selection
Regulates: regulates mitotic cytokinesis, division site positioning
